Organism: Homo sapiens
Source: Harmonizome dataset Pathway Commons Protein-Protein Interactions
Set type: interacting protein
Association: protein-protein associations from low-throughput or high-throughput protein-protein interaction data
Measurement: association by data aggregation

Genes (526):
ABR, ACAP2, ACOT11, ACTN4, ADAM10, ADRM1, AGK, AHNAK, AIDA, AKT1S1, ANKRD11, ANXA1, ANXA11, ANXA2, ANXA3, ANXA4, ANXA5, ANXA6, ANXA7, ANXA9, AP1G1, AP1M2, AP2A1, AP2B1, AP3D1,
APPBP2, ARAP1, ARCN1, ARF1, ARF4, ARHGAP35, ARHGAP8, ARHGEF10L, ARL1, ARL2, ARL6IP1, ARL8A, ASAH1, ASPSCR1, ATG5, ATG7, ATM, ATP6V0A1, ATP6V0C, ATP6V0D1, ATP6V1A, ATP6V1B1, ATP6V1B2, ATP6V1C1, ATP6V1C2,
ATP6V1D, ATP6V1E1, ATP6V1G1, ATP6V1H, BANF1, BAZ1A, BAZ1B, BCAP29, BCAP31, BCCIP, BET1, BIN1, BLOC1S5, BLOC1S6, BROX, CAB39, CACYBP, CADPS2, CALR, CAMK2A, CANX, CASK, CCDC50, CCND1, CD63,
CD9, CDC42, CDC42BPB, CDC5L, CDIPT, CDK1, CDK4, CDK5, CENPV, CFL1, CHD3, CHD4, CHMP1A, CHMP1B, CHMP2A, CHMP2B, CHMP3, CHMP4A, CHMP4B, CHMP4C, CHMP6, CHMP7, CHP1, CISD2, CKAP5,
CLTA, CLTC, CNN2, CNPY3, COG3, COG4, COMMD3, COPB1, COPB2, COPE, COPG1, COPZ1, CPNE1, CPNE3, CSNK1A1, CSNK2A2, CTNNB1, CTNND1, CTSD, DCTN2, DCTN3, DGKK, DGKQ, DIAPH1, DIDO1,
DNAJC13, DNAJC5, DNM2, DNMBP, DOCK1, DOCK5, DOCK6, DST, DUSP3, DYNC1H1, DYNC1I2, DYNC1LI2, ECSIT, EHD1, EHD4, EIF2B1, EIF2B2, EIF2B3, EIF2B4, EIF2B5, EIF2D, ELMO3, EPB41L2, EPHA2, EPS8,
EPS8L2, EPS8L3, ERGIC1, ERGIC3, ERLIN1, ERLIN2, EXOC1, EXOC2, EXOC3, EXOC4, EXOC5, EXOC6, EXOC7, EXOC8, FGD4, FLNB, FLOT1, FNBP1L, FRMPD3, FTH1, GAA, GBA1, GBF1, GDI2, GGH,
GIGYF2, GLYR1, GNA11, GNAI1, GNAI2, GNAI3, GNAS, GNB1, GOLIM4, GOLPH3, GOPC, GOSR1, GOSR2, GPRC5A, GRB2, GRIPAP1, GSK3B, GTF3A, HCFC1, HGS, HLA-C, HOOK1, HSPA1B, HTT, ILKAP,
IPCEF1, IQGAP1, IQGAP2, IQGAP3, ISG15, IST1, JAK1, KIF1A, KIF20B, KIF2A, KIF4A, KIF5B, KIFC1, KLC1, KLC2, KLC4, LAMP1, LAMP2, LAMTOR1, LGMN, LGR5, LIN7C, LMO7, LRCH4, LRP10,
MAD2L1, MAP2K3, MAP2K4, MAPK1, MAPK14, MAPK3, MAPK7, MAPK8, MAPK8IP3, MAPKAPK3, MAPRE1, MARK2, MCM2, MITD1, MOSPD2, MTOR, MVP, MYH9, MYO1B, MYO1D, MYO3B, MYO7B, MYOF, NAPG, NCAPG,
NCSTN, NIBAN2, NRAS, NRBP1, NRF1, NSF, NSMCE3, NUDC, NUP50, OSBP, OSBPL10, PDCD10, PDCD4, PDCD6, PDCD6IP, PDS5A, PDS5B, PGAM5, PHB1, PHB2, PIK3C2B, PIK3R1, PIN1, PITPNA, PITPNB,
PKN2, PKP4, PLA2G4A, PLA2G4B, PLBD1, PLEC, PLEK2, PLEKHA2, PLEKHA5, PLEKHA7, PLEKHF2, PLEKHG3, PLEKHH1, PLIN3, PLS1, PPIA, PPM1A, PPP1CA, PPP1CB, PPP1R7, PPP1R9B, PPP2CA, PPP4R3A, PPP5C, PRAF2,
PRKAB1, PRKAG1, PRKAR2A, PRKCD, PRKDC, PSEN1, PTK2, PTP4A1, PTPN1, PXN, RAB10, RAB11B, RAB13, RAB14, RAB17, RAB18, RAB19, RAB1A, RAB21, RAB22A, RAB23, RAB2A, RAB33B, RAB35, RAB3GAP1,
RAB43, RAB5A, RAB5B, RAB5C, RAB6A, RAB7A, RAB8A, RAB9A, RABAC1, RABEP1, RABL3, RABL6, RAC1, RACGAP1, RACK1, RALA, RALB, RAN, RANBP1, RANBP17, RANGAP1, RAP1A, RAP1GDS1, RAP2B, RAPGEF4,
RASL11A, RBX1, RHEB, RHOA, RHOT1, RHOT2, RIF1, RIMS1, RINT1, RMND1, RPL38, RPS27A, RPS6KA5, RRAS, RRAS2, RSF1, RSU1, RTN3, S100A11, SACM1L, SAR1A, SCAMP1, SCAMP2, SCAMP3, SCARB2,
SCFD1, SCFD2, SCP2, SDF4, SEC22B, SEC23A, SEC31A, SEC61A1, SEC61B, SEL1L, SEPTIN10, SEPTIN11, SEPTIN14, SEPTIN2, SEPTIN7, SEPTIN8, SEPTIN9, SERPINA3, SFT2D3, SGK3, SHB, SIGMAR1, SKP1, SLC25A33, SLC30A9,
SLC35F6, SMAD2, SMAD4, SMARCA4, SMC1A, SMC2, SMC3, SMC4, SNAP23, SNCA, SNF8, SNPH, SNX1, SNX12, SNX13, SNX14, SNX2, SNX3, SNX4, SNX5, SPECC1L, SPTBN1, STAG1, STAM, STAMBP,
STAMBPL1, STARD10, STARD5, STAT1, STAT3, STEAP3, STOM, STOML2, STX12, STX16, STX17, STX18, STX3, STX4, STX5, STX8, STXBP2, STXBP3, SWAP70, SYK, SYNE2, SYNJ2BP, TACSTD2, TAGLN2, TAP1,
TAP2, TBC1D4, TEC, TFRC, TJP1, TJP2, TLN1, TLN2, TM9SF1, TMED10, TMEM192, TMOD3, TNFAIP8, TOM1, TP53BP2, TPX2, TRAPPC3, TRAPPC4, TRIM24, TRIM28, TRRAP, TXLNA, TXLNG, UBA2, UBA52,
UBB, UBC, UCHL3, UHRF1, ULK3, UNC93B1, URGCP, USE1, USH1C, USP54, USP8, USP9X, VAC14, VAMP3, VAMP7, VAMP8, VAPA, VAPB, VASP, VAV2, VIPAS39, VPS16, VPS18, VPS25, VPS26A,
VPS28, VPS29, VPS33A, VPS33B, VPS35, VPS36, VPS37B, VPS4A, VPS4B, VPS51, VTA1, VTI1A, VTI1B, WASF2, WASHC2A, WASL, XPO4, XPO7, XPOT, ZFPL1, ZFYVE1, ZNF142, ZNF91, ZW10, ZWILCH,
ZWINT

Gene list: CHMP5
charged multivesicular body protein 5. CHMP5 belongs to the chromatin-modifying protein/charged multivesicular body protein (CHMP) family. These proteins are components of ESCRT-III (endosomal sorting complex required for transport III), a complex involved in degradation of surface receptor proteins and formation of endocytic multivesicular bodies (MVBs). Some CHMPs have both nuclear and cytoplasmic/vesicular distributions, and one such CHMP, CHMP1A (MIM 164010), is required for both MVB formation and regulation of cell cycle progression (Tsang et al., 2006 [PubMed 16730941]).[supplied by OMIM, Mar 2008] (NCBI Entrez Gene Database, 51510)
Link: http://www.ncbi.nlm.nih.gov/gene/51510
